Organism: Candida albicans SC5314
Source: Gene Ontology annotations
Aspect: biological process
Evidence codes: IBA biological aspect of ancestor

Genes annotated directly (1):
- DFR1 (dihydrofolate reductase): involved in, IBA

GO term: folic acid metabolic process
The chemical reactions and pathways involving folic acid, pteroylglutamic acid. Folic acid is widely distributed as a member of the vitamin B complex and is essential for the synthesis of purine and pyrimidines.
Identifier: GO:0046655
Synonyms: folate metabolic process; folate metabolism; folic acid metabolism; vitamin B9 metabolic process; vitamin B9 metabolism; vitamin M metabolic process
Parent terms: is a folic acid-containing compound metabolic process; is a dicarboxylic acid metabolic process
